Organism: Mus musculus
Source: Gene Ontology annotations
Aspect: biological process
Evidence codes: IMP mutant phenotype

Genes annotated directly (2):
- Chat (choline O-acetyltransferase): acts upstream of or within, IMP PMID:15820692
- Edn1 (endothelin 1): acts upstream of or within, IMP PMID:8764295

GO term: rhythmic excitation
Any process involved in the generation of rhythmic, synchronous excitatory synaptic inputs in a neural circuit.
Identifier: GO:0043179
Parent terms: is a rhythmic synaptic transmission
